# RELA (RELA proto-oncogene, NF-kB subunit) (part 15 of 15)

Organism: Homo sapiens
Source: GTRD 20.06
Method: at least one ChIP-seq meta-cluster of the factor in the promoter, -1000 to +100 bp from the transcription start site

Bound genes, continued:
THAP7-AS1, THAP8, THAP9, THAP9-AS1, THBD, THBS1, THBS2, THBS3, THBS3-AS1, THBS4, THBS4-AS1, THEM4, THEM5, THEM6, THEMIS, THEMIS2, THG1L, THNSL1, THNSL2, THOC1, THOC2, THOC3, THOC5, THOC6, THOC7,
THOC7-AS1, THOP1, THPO, THRA, THRAP3, THRAP3P1, THRAP3P2, THRAP3P3, THRB, THRSP, THSD1, THSD4, THSD4-AS1, THSD7A, THSD7B, THTPA, THUMPD1, THUMPD2, THUMPD3, THUMPD3-AS1, THY1, THYN1, TIA1, TIAL1, TIALD,
TIAM1, TIAM1-AS1, TIAM2, TICAM1, TICAM2, TICRR, TIE1, TIFA, TIFAB, TIGAR, TIGD1, TIGD2, TIGD3, TIGD4, TIGD5, TIGD6, TIGD7, TIGIT, TILRLS, TIMCC, TIMD4, TIMELESS, TIMM10, TIMM10B, TIMM13,
TIMM17A, TIMM17B, TIMM21, TIMM22, TIMM23, TIMM23B, TIMM29, TIMM44, TIMM50, TIMM8A, TIMM8B, TIMM9, TIMMDC1, TIMP1, TIMP2, TIMP4, TINAG, TINAGL1, TINCR, TINF2, TIPARP, TIPE1, TIPE2, TIPE3, TIPIN,
TIPRL, TIRAP, TIRAP-AS1, TJAP1, TJP1, TJP2, TJP3, TK1, TK2, TKFC, TKT, TKTL1, TKTL2, TLCD1, TLCD2, TLCD3A, TLCD3B, TLCD4, TLCD4-RWDD3, TLCD5, TLDC2, TLE1, TLE1-DT, TLE2, TLE3,
TLE4, TLE5, TLE6, TLE7, TLK1, TLK2, TLL1, TLL2, TLN1, TLN2, TLN2-AS2, TLNRD1, TLR1, TLR10, TLR3, TLR4, TLR5, TLR6, TLR7, TLR8, TLR9, TLX1, TLX1NB, TLX2, TLX3,
TM2D1, TM2D2, TM2D3, TM4SF1, TM4SF1-AS1, TM4SF18, TM4SF18-AS1, TM4SF19, TM4SF19-AS1, TM4SF20, TM4SF4, TM4SF5, TM6SF1, TM7SF2, TM7SF3, TM9SF1, TM9SF2, TM9SF3, TM9SF4, TMA16, TMA7, TMA7B, TMBIM1, TMBIM4, TMBIM6,
TMC1, TMC3, TMC4, TMC5, TMC5-AS1, TMC6, TMC7, TMC8, TMCC1, TMCC1-DT, TMCC2, TMCC3, TMCO1, TMCO2, TMCO4, TMCO5A, TMCO6, TMED1, TMED10, TMED2, TMED3, TMED4, TMED5, TMED6, TMED7,
TMED7-TICAM2, TMED8, TMED9, TMEFF1, TMEFF2, TMEM100, TMEM101, TMEM102, TMEM105, TMEM106A, TMEM106B, TMEM106C, TMEM107, TMEM108, TMEM109, TMEM109-DT, TMEM11, TMEM11-DT, TMEM115, TMEM116, TMEM117, TMEM119, TMEM120A, TMEM120B, TMEM121,
TMEM121B, TMEM123, TMEM123-DT, TMEM125, TMEM126A, TMEM126B, TMEM127, TMEM128, TMEM129, TMEM130, TMEM131, TMEM131L, TMEM132A, TMEM132B, TMEM132E-DT, TMEM134, TMEM135, TMEM138, TMEM139, TMEM140, TMEM141, TMEM143, TMEM144, TMEM145, TMEM147,
TMEM147-AS1, TMEM14A, TMEM14B, TMEM14B-DT, TMEM14C, TMEM14EP, TMEM150A, TMEM150B, TMEM150C, TMEM151A, TMEM154, TMEM156, TMEM158, TMEM160, TMEM161A, TMEM161B, TMEM161B-DT, TMEM163, TMEM164, TMEM165, TMEM167A, TMEM167B, TMEM167B-DT, TMEM168, TMEM169,
TMEM17, TMEM170A, TMEM170B, TMEM171, TMEM175, TMEM176A, TMEM176B, TMEM177, TMEM178A, TMEM178B, TMEM179, TMEM179B, TMEM18, TMEM18-DT, TMEM181, TMEM182, TMEM183A, TMEM183AP1, TMEM183AP2, TMEM183AP6, TMEM184A, TMEM184B, TMEM184B-AS1, TMEM184C, TMEM185A,
TMEM185B, TMEM186, TMEM187, TMEM190, TMEM191A, TMEM191C, TMEM192, TMEM196, TMEM198, TMEM198B, TMEM200A, TMEM200B, TMEM200C, TMEM201, TMEM203, TMEM204, TMEM205, TMEM208, TMEM209, TMEM210, TMEM212, TMEM213, TMEM214, TMEM216, TMEM217,
TMEM218, TMEM219, TMEM220, TMEM220-AS1, TMEM221, TMEM222, TMEM223, TMEM225B, TMEM229B, TMEM230, TMEM231, TMEM232, TMEM233, TMEM234, TMEM235, TMEM237, TMEM238, TMEM238L, TMEM240, TMEM242, TMEM243, TMEM244, TMEM245, TMEM246-AS1, TMEM248,
TMEM248P1, TMEM25, TMEM250, TMEM253, TMEM254, TMEM255B, TMEM256, TMEM258, TMEM259, TMEM26, TMEM26-AS1, TMEM260, TMEM263, TMEM263-DT, TMEM265, TMEM266, TMEM266-AS1, TMEM267, TMEM268, TMEM272, TMEM273, TMEM275, TMEM277P, TMEM30A-DT, TMEM33,
TMEM35B, TMEM37, TMEM38A, TMEM38B, TMEM39A, TMEM39B, TMEM40, TMEM41A, TMEM41B, TMEM42, TMEM43, TMEM44, TMEM45A, TMEM47, TMEM50A, TMEM50B, TMEM51, TMEM51-AS1, TMEM51-AS2, TMEM52, TMEM52B, TMEM53, TMEM54, TMEM59, TMEM59L,
TMEM60, TMEM61, TMEM62, TMEM63A, TMEM63B, TMEM63C, TMEM64, TMEM65, TMEM67, TMEM68, TMEM69, TMEM70, TMEM71, TMEM72, TMEM72-AS1, TMEM74, TMEM74B, TMEM78, TMEM79, TMEM80, TMEM82, TMEM86A, TMEM86B, TMEM87A, TMEM87B,
TMEM88, TMEM8B, TMEM9, TMEM91, TMEM92, TMEM94, TMEM95, TMEM97, TMEM97P1, TMEM98, TMEM9B, TMF1, TMIGD1, TMIGD3, TMLHE, TMOD1, TMOD2, TMOD3, TMPO, TMPO-AS1, TMPOP2, TMPPE, TMPRSS11B, TMPRSS11CP, TMPRSS11D,
TMPRSS11F, TMPRSS11GP, TMPRSS12, TMPRSS13, TMPRSS15, TMPRSS3, TMPRSS4, TMPRSS5, TMPRSS6, TMPRSS7, TMPRSS9, TMSB10, TMSB15B, TMSB4X, TMSB4XP3, TMSB4XP4, TMSB4Y, TMT1A, TMT1B, TMTC1, TMTC2, TMTC3, TMTC4, TMUB1, TMUB2,
TMX1, TMX2, TMX2-CTNND1, TMX3, TMX4, TNC, TNF, TNFAIP1, TNFAIP2, TNFAIP3, TNFAIP6, TNFAIP8, TNFRSF10A, TNFRSF10A-DT, TNFRSF10B, TNFRSF10B-AS1, TNFRSF10C, TNFRSF10D, TNFRSF11A, TNFRSF11B, TNFRSF12A, TNFRSF13B, TNFRSF13C, TNFRSF14, TNFRSF17,
TNFRSF18, TNFRSF19, TNFRSF1A, TNFRSF1B, TNFRSF21, TNFRSF25, TNFRSF4, TNFRSF6B, TNFRSF8, TNFRSF9, TNFSF10, TNFSF11, TNFSF12, TNFSF12-TNFSF13, TNFSF13, TNFSF13B, TNFSF14, TNFSF15, TNFSF18, TNFSF4, TNFSF8, TNFSF9, TNIK, TNIP1, TNIP2,
TNIP3, TNK1, TNK2, TNKS, TNKS2, TNKS2-DT, TNN, TNNC2, TNNI1, TNNI2, TNNI3, TNNI3K, TNNT1, TNNT2, TNNT3, TNP1, TNP2, TNPO1, TNPO2, TNPO3, TNR, TNRC18, TNRC6A, TNRC6B, TNRC6C,
TNRC6C-AS1, TNS1, TNS1-AS1, TNS2, TNS2-AS1, TNS3, TNS4, TNXB, TOB1, TOB1-AS1, TOB2, TOE1, TOGARAM1, TOGARAM2, TOLLIP, TOLLIP-DT, TOM1, TOM1L1, TOM1L2, TOMM20, TOMM20L, TOMM20P2, TOMM20P3, TOMM22, TOMM22P4,
TOMM22P6, TOMM34, TOMM40, TOMM40L, TOMM40P4, TOMM5, TOMM6, TOMM6P1, TOMM7, TOMM70, TONSL, TOP1, TOP1MT, TOP2A, TOP2B, TOP3A, TOP3B, TOP6BL, TOPAZ1, TOPBP1, TOPORS, TOR1A, TOR1AIP1, TOR1AIP2, TOR1B,
TOR2A, TOR3A, TOR4A, TOX, TOX-DT, TOX2, TOX4, TP53, TP53BP1, TP53BP2, TP53I11, TP53I13, TP53I3, TP53INP1, TP53INP2, TP53RK, TP53TG1, TP53TG3GP, TP53TG5, TP63, TP73, TPBG, TPBGL, TPCN1, TPCN2,
TPD52, TPD52L1, TPD52L2, TPD52L3, TPGS1, TPGS2, TPH2, TPI1, TPI1P2, TPK1, TPM1, TPM2, TPM3, TPM3P9, TPM4, TPMT, TPO, TPP1, TPP2, TPPP, TPPP2, TPPP3, TPR, TPRA1, TPRG1,
TPRG1L, TPRKB, TPRKBP2, TPRN, TPRXL, TPSG1, TPSP2, TPST1, TPST2, TPT1, TPT1P5, TPTE2, TPTE2-AS1, TPTE2P7, TPTEP1, TPX2, TRA2A, TRA2B, TRABD, TRABD-AS1, TRABD2B, TRAC, TRADD, TRAF1, TRAF2,
TRAF3, TRAF3IP2, TRAF3IP2-AS1, TRAF3IP3, TRAF4, TRAF5, TRAF6, TRAF7, TRAFD1, TRAIP, TRAJ10, TRAJ11, TRAJ12, TRAJ17, TRAJ18, TRAJ22, TRAJ23, TRAJ24, TRAJ25, TRAJ26, TRAJ27, TRAJ28, TRAJ29, TRAJ3, TRAJ30,
TRAJ31, TRAJ32, TRAJ33, TRAJ35, TRAJ38, TRAJ39, TRAJ41, TRAJ42, TRAJ47, TRAJ49, TRAJ5, TRAJ50, TRAJ52, TRAJ53, TRAJ54, TRAJ57, TRAJ58, TRAJ59, TRAJ6, TRAJ61, TRAJ7, TRAJ8, TRAK1, TRAK2, TRAM1,
TRAM1L1, TRAM2, TRAM2-AS1, TRANK1, TRAP1, TRAPPC1, TRAPPC10, TRAPPC11, TRAPPC12, TRAPPC13, TRAPPC14, TRAPPC2, TRAPPC2B, TRAPPC2L, TRAPPC3, TRAPPC3L, TRAPPC4, TRAPPC5, TRAPPC6A, TRAPPC6B, TRAPPC8, TRAPPC9, TRARG1, TRAV10, TRAV12-2,
TRAV13-1, TRAV13-2, TRAV14DV4, TRAV16, TRAV18, TRAV20, TRAV22, TRAV25, TRAV26-1, TRAV29DV5, TRAV30, TRAV31, TRAV32, TRAV33, TRAV36DV7, TRAV40, TRAV41, TRAV5, TRAV6, TRAV8-1, TRAV8-3, TRAV8-4, TRBC2, TRBJ1-1, TRBJ1-2,
TRBJ1-3, TRBJ1-4, TRBJ1-5, TRBJ1-6, TRBJ2-1, TRBJ2-2, TRBV10-1, TRBV11-3, TRBV12-1, TRBV12-2, TRBV12-4, TRBV12-5, TRBV13, TRBV14, TRBV17, TRBV19, TRBV20-1, TRBV20OR9-2, TRBV24-1, TRBV24OR9-2, TRBV25-1, TRBV25OR9-2, TRBV26OR9-2, TRBV27, TRBV28,
TRBV29-1, TRBV30, TRBV4-1, TRBV4-2, TRBV5-4, TRBV5-5, TRBV5-6, TRBV5-7, TRBV6-3, TRBV6-4, TRBV6-5, TRBV6-7, TRBV7-1, TRBV7-2, TRBV7-3, TRBV7-4, TRBV7-5, TRBV8-1, TRBV9, TRCG1P, TRCR1, TRD-AS1, TRDD3, TRDJ1, TRDMT1,
TRDV2, TREH, TREM1, TREM2, TREML1, TREML2, TREML4, TRERF1, TREX1, TREX2, TRG-AS1, TRGC1, TRGC2, TRGJ1, TRGJP, TRGJP1, TRGJP2, TRGV1, TRGV2, TRGV3, TRGV4, TRGV5, TRGV5P, TRGV7, TRGV9,
TRGVB, TRHDE, TRHR, TRIAP1, TRIB1, TRIB2, TRIB3, TRIDDENT, TRIL, TRIM10, TRIM11, TRIM11-AS1, TRIM13, TRIM14, TRIM15, TRIM16, TRIM16L, TRIM17, TRIM2, TRIM21, TRIM22, TRIM23, TRIM24, TRIM25, TRIM26,
TRIM26BP, TRIM27, TRIM28, TRIM29, TRIM3, TRIM31, TRIM32, TRIM33, TRIM34, TRIM35, TRIM36, TRIM37, TRIM38, TRIM39, TRIM39-RPP21, TRIM4, TRIM40, TRIM41, TRIM44, TRIM45, TRIM46, TRIM47, TRIM49D1, TRIM5, TRIM50,
TRIM52, TRIM53CP, TRIM55, TRIM56, TRIM59, TRIM59-IFT80, TRIM6, TRIM6-TRIM34, TRIM60, TRIM61, TRIM62, TRIM63, TRIM64FP, TRIM65, TRIM66, TRIM67, TRIM67-AS1, TRIM68, TRIM69, TRIM7, TRIM71, TRIM72, TRIM74, TRIM75, TRIM8,
TRIM80P, TRIM9, TRIML2, TRIO, TRIOBP, TRIP10, TRIP11, TRIP12, TRIP13, TRIP4, TRIP6, TRIQK, TRIR, TRIT1, TRMO, TRMT1, TRMT10A, TRMT10B, TRMT10BP1, TRMT10C, TRMT11, TRMT112, TRMT112P2, TRMT13, TRMT1L,
TRMT2A, TRMT2B, TRMT44, TRMT5, TRMT6, TRMT61A, TRMT61B, TRMT9B, TRMU, TRNAU1AP, TRNP1, TRNT1, TRO, TROAP, TRPA1, TRPC1, TRPC2, TRPC4AP, TRPC6, TRPC6P1, TRPC6P10, TRPC6P3, TRPC6P5, TRPC6P7, TRPC6P9,
TRPC7, TRPC7-AS1, TRPM1, TRPM2, TRPM3, TRPM4, TRPM5, TRPM6, TRPM7, TRPM8, TRPS1, TRPS1-AS1, TRPT1, TRPV1, TRPV2, TRPV3, TRPV4, TRPV5, TRRAP, TRUB1, TRUB2, TSACC, TSC1, TSC2, TSC22D1,
TSC22D1-AS1, TSC22D2, TSC22D3, TSC22D4, TSEN15, TSEN2, TSEN34, TSEN54, TSFM, TSG101, TSGA10, TSGA13, TSHB, TSHR, TSHZ1, TSHZ2, TSHZ3, TSKS, TSKU, TSKU-AS1, TSLIG1, TSLIG2, TSLIG3B, TSLIG3C, TSLP,
TSN, TSNARE1, TSNAX, TSNAX-DISC1, TSNAX-DT, TSNAXIP1, TSPAN1, TSPAN10, TSPAN11, TSPAN12, TSPAN13, TSPAN14, TSPAN15, TSPAN16, TSPAN17, TSPAN18, TSPAN19, TSPAN2, TSPAN3, TSPAN31, TSPAN32, TSPAN33, TSPAN4, TSPAN5, TSPAN6,
TSPAN7, TSPAN8, TSPAN9, TSPAN9-IT1, TSPEAR, TSPEAR-AS1, TSPO, TSPOAP1, TSPOAP1-AS1, TSPY26P, TSPYL1, TSPYL2, TSPYL4, TSPYL5, TSR1, TSR2, TSR3, TSSC2, TSSC4, TSSK2, TSSK3, TSSK6, TST, TSTD1, TSTD2,
TSTD3, TTBK1, TTBK2, TTC1, TTC12, TTC12-DT, TTC13, TTC14, TTC14-DT, TTC16, TTC17, TTC19, TTC21A, TTC21B, TTC22, TTC23, TTC23-AS1, TTC23L, TTC23L-AS1, TTC24, TTC27, TTC28, TTC28-AS1, TTC29, TTC3,
TTC3-AS1, TTC31, TTC32, TTC33, TTC34, TTC36-AS1, TTC38, TTC39A, TTC39A-AS1, TTC39B, TTC39C, TTC39C-AS1, TTC4, TTC41P, TTC4P1, TTC5, TTC6, TTC7A, TTC7B, TTC7B-AS1, TTC7B-AS2, TTC8, TTC9, TTC9-DT, TTC9B,
TTC9C, TTF1, TTF2, TTI1, TTI2, TTK, TTL, TTLL1, TTLL1-AS1, TTLL10, TTLL10-AS1, TTLL11, TTLL11-IT1, TTLL12, TTLL13, TTLL2, TTLL3, TTLL4, TTLL5, TTLL6, TTLL7, TTLL7-IT1, TTLL8, TTLL9, TTN,
TTPA, TTPAL, TTR, TTTY15, TTYH1, TTYH2, TTYH3, TUB, TUBA1A, TUBA1B, TUBA1C, TUBA3D, TUBA3E, TUBA3FP, TUBA3GP, TUBA4A, TUBA4B, TUBA8, TUBAL3, TUBAP10, TUBAP12, TUBAP14, TUBAP15, TUBAP4, TUBB,
TUBB1, TUBB2A, TUBB2B, TUBB2BP1, TUBB3, TUBB4A, TUBB4B, TUBB4BP2, TUBB4BP4, TUBB4BP5, TUBB4BP6, TUBB6, TUBB6P1, TUBB8, TUBB8B, TUBB8P1, TUBB8P11, TUBB8P3, TUBBP1, TUBBP11, TUBD1, TUBE1, TUBG1, TUBG2, TUBGCP2,
TUBGCP3, TUBGCP4, TUBGCP5, TUBGCP6, TUFM, TUFT1, TUG1, TULP2, TULP3, TULP4, TUNAR, TUSC1, TUSC2, TUSC3, TUT1, TUT4, TUT7, TVP23A, TVP23B, TVP23C, TVP23C-CDRT4, TVP23CP1, TVP23CP3, TWF1, TWF2,
TWF2-DT, TWIST1, TWIST2, TWNK, TWSG1, TWSG1-DT, TXK, TXLNA, TXLNB, TXLNG, TXLNGY, TXN, TXN2, TXNDC11, TXNDC12, TXNDC15, TXNDC16, TXNDC17, TXNDC2, TXNDC5, TXNDC8, TXNDC9, TXNIP, TXNL1, TXNL4A,
TXNL4B, TXNRD1, TXNRD1-AS1, TXNRD2, TXNRD3, TYK2, TYMP, TYMS, TYMSP1, TYMSP2, TYRO3, TYROBP, TYRP1, TYSND1, TYW1, TYW1B, TYW2, TYW3, TYW5, TZMP1, U2AF1, U2AF1L4, U2AF2, U2SURP, U2SURP-AS1,
U4, U47924.1, U47924.2, U47924.3, U6, U62317.1, U62317.2, U62631.1, U7, U73169.1, U8, U91324.1, U91328.3, UACA, UAP1, UAP1L1, UBA1, UBA2, UBA3, UBA5, UBA52, UBA52P9, UBA6, UBA6-DT, UBA7,
UBAC1, UBAC2, UBAC2-AS1, UBALD1, UBALD2, UBAP1, UBAP1L, UBAP2, UBAP2L, UBASH3A, UBASH3B, UBB, UBBP4, UBC, UBE2A, UBE2B, UBE2C, UBE2D1, UBE2D2, UBE2D3, UBE2D3P3, UBE2D4, UBE2DNL, UBE2E1, UBE2E2,
UBE2E2-DT, UBE2E3, UBE2F, UBE2F-SCLY, UBE2FP3, UBE2G1, UBE2G2, UBE2H, UBE2I, UBE2J1, UBE2J2, UBE2K, UBE2L3, UBE2L5, UBE2L6, UBE2M, UBE2N, UBE2O, UBE2Q1, UBE2Q2, UBE2Q2P1, UBE2Q2P13, UBE2Q2P2, UBE2QL1, UBE2R2,
UBE2R2-AS1, UBE2S, UBE2T, UBE2U, UBE2V1, UBE2V1P12, UBE2V1P4, UBE2V1P6, UBE2V2, UBE2W, UBE2Z, UBE3A, UBE3B, UBE3C, UBE3D, UBE4A, UBE4B, UBFD1, UBIAD1, UBL3, UBL4A, UBL5, UBL5P1, UBL7, UBL7-DT,
UBLCP1, UBN1, UBN2, UBOX5, UBOX5-AS1, UBP1, UBQLN1, UBQLN1-AS1, UBQLN2, UBQLN4, UBR1, UBR2, UBR3, UBR4, UBR5, UBR7, UBTD1, UBTD2, UBTF, UBTFL6, UBXN1, UBXN10, UBXN10-AS1, UBXN11, UBXN2A,
UBXN2B, UBXN4, UBXN6, UBXN7, UBXN7-AS1, UBXN8, UCA1, UCHL1, UCHL1-DT, UCHL3, UCHL5, UCK1, UCK2, UCKL1, UCKL1-AS1, UCN, UCN2, UCP2, UCP3, UEVLD, UFC1, UFD1, UFD1-AS1, UFL1, UFM1,
UFSP1, UFSP2, UGCG, UGDH, UGDH-AS1, UGGT1, UGGT2, UGP2, UGT1A12P, UGT1A3, UGT1A6, UGT1A7, UGT1A9, UGT2A2, UGT2A3, UGT2A3P7, UGT2B10, UGT2B11, UGT2B15, UGT2B26P, UGT2B7, UGT3A1, UGT3A2, UGT8, UHMK1,
UHRF1, UHRF2, UICLM, UIMC1, ULBP1, ULBP2, ULBP3, ULK1, ULK2, ULK3, ULK4, UMAD1, UMLILO, UMOD, UMODL1, UMODL1-AS1, UMPS, UNC119, UNC119B, UNC13A, UNC13B, UNC13C, UNC13D, UNC45A, UNC50,
UNC5A, UNC5B, UNC5B-AS1, UNC5C, UNC5CL, UNC79, UNC80, UNC93A, UNC93B1, UNG, UNK, UNKL, UNKL-AS1, UPB1, UPF1, UPF2, UPF3A, UPF3B, UPK1A, UPK1B, UPK2, UPK3A, UPK3B, UPK3BP1, UPP1,
UPP2, UPRT, UQCC1, UQCC2, UQCC3, UQCC4, UQCC5, UQCC6, UQCR10, UQCR11, UQCRB, UQCRB-AS1, UQCRBP2, UQCRBP3, UQCRC1, UQCRC2, UQCRFS1-DT, UQCRH, UQCRHL, UQCRHP1, UQCRHP4, UQCRQ, URAD, URAHP, URB1,
URB2, URGCP, URGCP-MRPS24, URI1, URM1, UROD, UROS, USB1, USE1, USF1, USF1P1, USF2, USF3, USH1C, USH1G, USH2A-AS2, USHBP1, USO1, USP1, USP10, USP11, USP12, USP13, USP14, USP15,
USP16, USP17L11, USP17L18, USP17L24, USP18, USP19, USP2, USP2-AS1, USP20, USP21, USP22, USP24, USP25, USP27X, USP27X-DT, USP28, USP3, USP3-AS1, USP30, USP31, USP32, USP33, USP34, USP34-DT, USP35,
USP36, USP37, USP38, USP38-DT, USP39, USP4, USP40, USP41P, USP42, USP43, USP44, USP45, USP46, USP46-DT, USP47, USP48, USP49, USP5, USP50, USP51, USP53, USP54, USP6NL, USP6NL-AS1, USP7,
USP7-AS1, USP7P1, USP8, USP8P1, USP9X, USPL1, UST, UTP11, UTP14A, UTP14C, UTP15, UTP18, UTP20, UTP23, UTP25, UTP3, UTP4, UTP6, UTRN, UTS2B, UTS2R, UTY, UVRAG, UVSSA, UXS1,
UXT, UXT-AS1, VAC14, VAMP1, VAMP2, VAMP3, VAMP4, VAMP5, VAMP7, VAMP8, VANGL1, VANGL2, VAPA, VAPB, VARS1, VARS2, VASH1, VASH2, VASN, VASP, VAT1, VAT1L, Vault-3, VAV1, VAV2,
VAV3, VAV3-AS1, VAX1, VAX2, VBP1, VCAM1, VCAN, VCAN-AS1, VCF1, VCF2, VCL, VCP, VCPIP1, VCPKMT, VCX, VDAC1, VDAC1P9, VDAC2, VDAC2P4, VDAC3, VDR, VEGFA, VEGFB, VEGFC, VEGFD,
VENTXP1, VEPH1, VESTAR, VEZF1, VEZT, VGF, VGLL1, VGLL2, VGLL3, VGLL4, VHL, VILL, VIM, VIM-AS1, VIM2P, VIPAS39, VIPR1, VIRMA, VIRMA-DT, VIT, VKORC1, VKORC1L1, VLDLR, VLDLR-AS1, VMA12,
VMA21, VMA22, VMAC, VMO1, VMP1, VN1R107P, VN1R12P, VN1R2, VN1R25P, VN1R28P, VN1R35P, VN1R5, VN1R64P, VN1R67P, VN1R68P, VN1R83P, VN1R99P, VN2R10P, VNN1, VNN2, VNN3P, VOPP1, VPREB1, VPREB3, VPS11,
VPS13A, VPS13A-AS1, VPS13B, VPS13B-DT, VPS13C, VPS13D, VPS16, VPS18, VPS25, VPS26A, VPS26B, VPS26BP1, VPS26C, VPS28, VPS29, VPS33A, VPS33B, VPS33B-DT, VPS35, VPS35L, VPS36, VPS37A, VPS37B, VPS37C, VPS37D,
VPS39, VPS41, VPS45, VPS4A, VPS4B, VPS50, VPS51, VPS51P1, VPS51P10, VPS51P11, VPS51P18, VPS51P5, VPS52, VPS53, VPS54, VPS72, VPS8, VPS9D1, VPS9D1-AS1, VRK1, VRK2, VRK3, VRTN, VSIG1, VSIG10,
VSIG10L, VSIG4, VSIR, VSNL1, VSTM1, VSTM2A, VSTM2L, VSTM4, VSTM5, VSX1, VSX2, VTA1, VTCN1, VTI1A, VTI1B, VTN, VTRNA1-1, VTRNA1-2, VTRNA1-3, VTRNA2-1, VTRNA3-1P, VWA1, VWA2, VWA3A, VWA3B,
VWA5A, VWA5B1, VWA5B2, VWA7, VWA8, VWA8-AS1, VWA8P1, VWC2L, VWCE, VWDE, VWF, VXN, WAC, WAPL, WAPL-DT, WARS1, WARS2, WARS2-AS1, WAS, WASF1, WASF1P1, WASF2, WASF3, WASF5P, WASH3P,
WASH6P, WASHC2A, WASHC2C, WASHC2FP, WASHC3, WASHC4, WASHC5, WASL, WASL-DT, WBP1, WBP11, WBP1LP1, WBP2, WBP2NL, WBP4, WDCP, WDFY1, WDFY2, WDFY3, WDFY3-AS1, WDFY3-AS2, WDFY4, WDHD1, WDPCP, WDR1,
WDR11, WDR11-DT, WDR12, WDR13, WDR17, WDR18, WDR19, WDR20, WDR24, WDR25, WDR26, WDR27, WDR3, WDR31, WDR33, WDR35, WDR35-DT, WDR36, WDR37, WDR38, WDR4, WDR41, WDR43, WDR44, WDR45,
WDR45B, WDR46, WDR47, WDR48, WDR49, WDR5, WDR53, WDR53P1, WDR54, WDR55, WDR59, WDR5B, WDR5B-DT, WDR6, WDR62, WDR64, WDR7, WDR7-OT1, WDR70, WDR70P1, WDR72, WDR73, WDR74, WDR75, WDR76,
WDR77, WDR81, WDR82, WDR83, WDR83OS, WDR86, WDR86-AS1, WDR87, WDR87BP, WDR88, WDR89, WDR90, WDR91, WDR93, WDR97, WDSUB1, WDTC1, WEE1, WEE2-AS1, WEE2P1, WFDC1, WFDC10B, WFDC11, WFDC13, WFDC2,
WFDC21P, WFDC3, WFDC5, WFDC6, WFDC8, WFIKKN2, WFS1, WHAMM, WHAMMP4, WHR1, WHRN, WHSC1L2P, WIF1, WIPF1, WIPF2, WIPF3, WIPI1, WIPI2, WIZ, WLS, WNK1, WNK2, WNK3, WNK4, WNT1,
WNT10A, WNT10B, WNT11, WNT16, WNT2B, WNT3, WNT3A, WNT4, WNT5A, WNT5A-AS1, WNT5B, WNT6, WNT7A, WNT7B, WNT9A, WNT9B, WRAP53, WRAP73, WRN, WRNIP1, WSB1, WSB2, WSCD1, WSCD2, WSPAR,
WT1-AS, WTAP, WTAPP1, WTIP, WWC1, WWC2, WWC2-AS1, WWC2-AS2, WWC3, WWOX, WWP1, WWP1-AS1, WWP2, WWTR1, WWTR1-AS1, XAB2, XAF1, XAGE-4, XAGE2, XAGE3, XBP1, XDH, XG, XIAP, XIAPP1,
XIRP1, XIRP2, XIST, XK, XKR4-AS1, XKR6, XKR8, XKR9, XKRX, XNDC1N, XPA, XPC, XPNPEP1, XPNPEP2, XPNPEP3, XPO1, XPO4, XPO5, XPO6, XPO7, XPOT, XPOTP1, XPR1, XRCC1, XRCC2,
XRCC3, XRCC4, XRCC5, XRCC6, XRCC6P3, XRCC6P4, XRN1, XRN2, XRRA1, XTBD1, XTBD1P3, XXYLT1, XXYLT1-AS1, XXYLT1-AS2, XYLB, XYLT1, XYLT2, YAE1, YAE1-DT, YAF2, YAP1, YAP1-DT, YAP1P1, YARS1, YARS2,
YBEY, YBX1, YBX1P7, YBX1P9, YBX2, YBX3, YDJC, YEATS2, YEATS4, YES1, YIF1A, YIF1B, YIPF1, YIPF2, YIPF3, YIPF4, YIPF5, YIPF6, YIPF7, YJU2, YJU2B, YKT6, YLPM1, YME1L1, YOD1,
YPEL1, YPEL2, YPEL3, YPEL3-DT, YPEL4, YPEL5, YPEL5P2, YRDC, YRDCP1, YRDCP2, YTHDC1, YTHDC2, YTHDF1, YTHDF2, YTHDF3, YTHDF3P1, YWHAB, YWHAE, YWHAG, YWHAH, YWHAH-AS1, YWHAQ, YWHAQP5, YWHAQP7, YWHAQP9,
YWHAZ, YY1, YY1AP1, Y_RNA, Z69666.1, Z69720.1, Z69733.1, Z73495.1, Z82173.1, Z82185.1, Z82196.1, Z82214.1, Z82244.2, Z82249.1, Z83851.2, Z85994.1, Z92544.2, Z93241.1, Z93930.2, Z93930.3, Z94721.1, Z95114.4, Z95624.1, Z97192.1, Z97192.3,
Z97198.1, Z97205.1, Z97205.2, Z97652.1, Z97653.1, Z97989.1, Z98742.1, Z98749.1, Z98752.4, Z98884.1, Z98885.3, Z98949.3, Z99289.3, Z99572.1, Z99755.2, Z99758.1, Z99774.1, Z99943.1, ZACN, ZAP70, ZAR1L, ZBBX, ZBED1, ZBED11, ZBED3,
ZBED3-AS1, ZBED4, ZBED5, ZBED5-AS1, ZBED6, ZBED8, ZBED8L, ZBP1, ZBTB1, ZBTB10, ZBTB11, ZBTB11-AS1, ZBTB12, ZBTB14, ZBTB16, ZBTB17, ZBTB18, ZBTB2, ZBTB20, ZBTB20-AS1, ZBTB20-AS3, ZBTB20-AS4, ZBTB20-AS5, ZBTB21, ZBTB22,
ZBTB24, ZBTB25, ZBTB26, ZBTB3, ZBTB32, ZBTB33, ZBTB34, ZBTB35, ZBTB37, ZBTB38, ZBTB39, ZBTB4, ZBTB40, ZBTB41, ZBTB42, ZBTB43, ZBTB44, ZBTB44-DT, ZBTB45, ZBTB46, ZBTB47, ZBTB48, ZBTB49, ZBTB5, ZBTB6,
ZBTB7A, ZBTB7B, ZBTB7C, ZBTB8A, ZBTB8B, ZBTB9, ZC2HC1A, ZC2HC1C, ZC3H10, ZC3H11A, ZC3H11B, ZC3H11D, ZC3H12A, ZC3H12C, ZC3H12D, ZC3H13, ZC3H14, ZC3H15, ZC3H18, ZC3H3, ZC3H4, ZC3H6, ZC3H7A, ZC3H7B, ZC3H8,
ZC3HAV1, ZC3HAV1L, ZC3HC1, ZC4H2, ZCCHC10, ZCCHC12, ZCCHC13, ZCCHC14, ZCCHC17, ZCCHC18, ZCCHC2, ZCCHC24, ZCCHC4, ZCCHC7, ZCCHC8, ZCCHC9, ZCRB1, ZCWPW1, ZCWPW2, ZDBF2, ZDHHC1, ZDHHC11, ZDHHC11B, ZDHHC12, ZDHHC13,
ZDHHC14, ZDHHC15, ZDHHC16, ZDHHC17, ZDHHC18, ZDHHC19, ZDHHC1P1, ZDHHC2, ZDHHC20, ZDHHC20P1, ZDHHC20P3, ZDHHC21, ZDHHC23, ZDHHC24, ZDHHC3, ZDHHC4, ZDHHC5, ZDHHC6, ZDHHC7, ZDHHC8, ZDHHC8BP, ZDHHC9, ZEB1, ZEB1-AS1, ZEB2,
ZEB2-AS1, ZEB2P1, ZER1, ZFAND1, ZFAND2A, ZFAND2A-DT, ZFAND2AP2, ZFAND2B, ZFAND3, ZFAND3-DT, ZFAND4, ZFAND5, ZFAND6, ZFAS1, ZFAT, ZFAT-AS1, ZFC3H1, ZFHX2, ZFHX3, ZFHX3-AS1, ZFHX4, ZFHX4-AS1, ZFP1, ZFP14, ZFP2,
ZFP28, ZFP28-DT, ZFP3, ZFP3-DT, ZFP30, ZFP36, ZFP36L1, ZFP36L2, ZFP37, ZFP41, ZFP42, ZFP57, ZFP62, ZFP64, ZFP69, ZFP69B, ZFP82, ZFP90, ZFP91, ZFP91P1, ZFPL1, ZFPM1, ZFPM1-AS1, ZFPM2, ZFR,
ZFR2, ZFTA, ZFTRAF1, ZFX, ZFX-AS1, ZFY, ZFYVE1, ZFYVE16, ZFYVE19, ZFYVE21, ZFYVE26, ZFYVE27, ZFYVE28, ZFYVE9, ZG16B, ZGLP1, ZGPAT, ZGRF1, ZHX1, ZHX1-C8orf76, ZHX2, ZHX3, ZIC1, ZIC2, ZIC3,
ZIC4, ZIC5, ZIK1, ZIM2-AS1, ZIM3, ZKSCAN1, ZKSCAN2, ZKSCAN2-DT, ZKSCAN3, ZKSCAN4, ZKSCAN5, ZKSCAN7, ZKSCAN7P1, ZKSCAN8, ZKSCAN8P2, ZMAT1, ZMAT2, ZMAT3, ZMAT4, ZMAT5, ZMIZ1, ZMIZ1-AS1, ZMIZ2, ZMPSTE24, ZMYM1,
ZMYM2, ZMYM3, ZMYM4, ZMYM5, ZMYM6, ZMYND10, ZMYND11, ZMYND12, ZMYND15, ZMYND19, ZMYND8, ZNF10, ZNF100, ZNF101, ZNF106, ZNF107, ZNF112, ZNF114, ZNF12, ZNF121, ZNF123P, ZNF124, ZNF132, ZNF133, ZNF134,
ZNF135, ZNF136, ZNF138, ZNF14, ZNF140, ZNF141, ZNF142, ZNF143, ZNF143-AS1, ZNF146, ZNF148, ZNF154, ZNF155, ZNF16, ZNF160, ZNF165, ZNF169, ZNF17, ZNF174, ZNF175, ZNF177, ZNF18, ZNF180, ZNF181, ZNF182,
ZNF184, ZNF185, ZNF189, ZNF19, ZNF195, ZNF2, ZNF20, ZNF200, ZNF202, ZNF204P, ZNF205, ZNF207, ZNF208, ZNF211, ZNF212, ZNF213, ZNF213-AS1, ZNF214, ZNF215, ZNF217, ZNF219, ZNF22, ZNF22-AS1, ZNF221, ZNF222,
ZNF223, ZNF224, ZNF225, ZNF225-AS1, ZNF226, ZNF227, ZNF229, ZNF23, ZNF230, ZNF230-DT, ZNF232, ZNF232-AS1, ZNF233, ZNF234, ZNF235, ZNF236, ZNF236-DT, ZNF239, ZNF24, ZNF248, ZNF25, ZNF25-DT, ZNF250, ZNF251, ZNF252P,
ZNF252P-AS1, ZNF253, ZNF254, ZNF256, ZNF257, ZNF26, ZNF260, ZNF263, ZNF264, ZNF266, ZNF267, ZNF268, ZNF271P, ZNF273, ZNF274, ZNF276, ZNF276-AS1, ZNF277, ZNF277-AS1, ZNF28, ZNF280A, ZNF280B, ZNF280C, ZNF280D, ZNF281,
ZNF282, ZNF283, ZNF284, ZNF285, ZNF286A, ZNF286B, ZNF287, ZNF292, ZNF295-AS1, ZNF296, ZNF3, ZNF30, ZNF300, ZNF300P1, ZNF302, ZNF304, ZNF311, ZNF316, ZNF317, ZNF317P1, ZNF318, ZNF319, ZNF32, ZNF320, ZNF321P,
ZNF322, ZNF324, ZNF324B, ZNF326, ZNF329, ZNF331, ZNF333, ZNF334, ZNF335, ZNF337, ZNF337-AS1, ZNF33A, ZNF33B, ZNF34, ZNF341, ZNF341-AS1, ZNF343, ZNF345, ZNF346, ZNF347, ZNF35, ZNF350, ZNF350-AS1, ZNF354A, ZNF354B,
ZNF354C, ZNF358, ZNF362, ZNF365, ZNF366, ZNF367, ZNF37A, ZNF37BP, ZNF382, ZNF383, ZNF384, ZNF385A, ZNF385B, ZNF385C, ZNF385D, ZNF385D-AS2, ZNF391, ZNF394, ZNF395, ZNF396, ZNF397, ZNF398, ZNF402P, ZNF407, ZNF407-AS1,
ZNF408, ZNF41, ZNF410, ZNF414, ZNF415, ZNF416, ZNF417, ZNF418, ZNF419, ZNF420, ZNF423, ZNF425, ZNF426, ZNF426-DT, ZNF428, ZNF429, ZNF43, ZNF430, ZNF431, ZNF432, ZNF433, ZNF433-AS1, ZNF436, ZNF436-AS1, ZNF438,
ZNF439, ZNF44, ZNF440, ZNF441, ZNF442, ZNF443, ZNF444, ZNF445, ZNF446, ZNF449, ZNF45, ZNF451, ZNF454, ZNF460, ZNF460-AS1, ZNF461, ZNF462, ZNF467, ZNF468, ZNF470, ZNF470-DT, ZNF471, ZNF473, ZNF473-AS1, ZNF474,
ZNF475, ZNF48, ZNF480, ZNF483, ZNF484, ZNF485, ZNF486, ZNF487, ZNF488, ZNF490, ZNF491, ZNF493, ZNF496, ZNF497, ZNF500, ZNF501, ZNF502, ZNF503, ZNF503-AS1, ZNF503-AS2, ZNF506, ZNF507, ZNF510, ZNF511, ZNF511-PRAP1,
ZNF512, ZNF512B, ZNF513, ZNF514, ZNF516, ZNF516-AS1, ZNF516-DT, ZNF517, ZNF518A, ZNF518B, ZNF519, ZNF519P4, ZNF521, ZNF524, ZNF525, ZNF526, ZNF527, ZNF528, ZNF528-AS1, ZNF529, ZNF529-AS1, ZNF530, ZNF532, ZNF536, ZNF540,
ZNF541, ZNF542P, ZNF543, ZNF544, ZNF546, ZNF547, ZNF548, ZNF549, ZNF550, ZNF551, ZNF552, ZNF554, ZNF555, ZNF556, ZNF557, ZNF558, ZNF559, ZNF559-ZNF177, ZNF560, ZNF561, ZNF561-AS1, ZNF562, ZNF563, ZNF564, ZNF565,
ZNF566, ZNF566-AS1, ZNF567, ZNF568, ZNF569, ZNF56P, ZNF57, ZNF570, ZNF571, ZNF571-AS1, ZNF572, ZNF573, ZNF574, ZNF575, ZNF576, ZNF577, ZNF578, ZNF579, ZNF580, ZNF581, ZNF582, ZNF582-DT, ZNF583, ZNF584, ZNF585A,
ZNF585B, ZNF586, ZNF587, ZNF587B, ZNF589, ZNF592, ZNF593, ZNF593OS, ZNF594, ZNF594-DT, ZNF595, ZNF596, ZNF597, ZNF598, ZNF599, ZNF600, ZNF603P, ZNF605, ZNF606, ZNF606-AS1, ZNF607, ZNF608, ZNF609, ZNF610, ZNF611,
ZNF613, ZNF614, ZNF615, ZNF616, ZNF618, ZNF619, ZNF620, ZNF621, ZNF622, ZNF623, ZNF624, ZNF625, ZNF626, ZNF627, ZNF628, ZNF629, ZNF630, ZNF638, ZNF639, ZNF641, ZNF644, ZNF646, ZNF649, ZNF649-AS1, ZNF652,
ZNF652-AS1, ZNF653, ZNF654, ZNF655, ZNF658, ZNF66, ZNF660, ZNF662, ZNF664, ZNF665, ZNF667, ZNF667-AS1, ZNF668, ZNF669, ZNF670, ZNF670-ZNF695, ZNF671, ZNF672, ZNF674, ZNF674-AS1, ZNF675, ZNF677, ZNF678, ZNF680, ZNF681,
ZNF682, ZNF683, ZNF684, ZNF687, ZNF687-AS1, ZNF688, ZNF689, ZNF69, ZNF691, ZNF691-DT, ZNF692, ZNF692-DT, ZNF695, ZNF696, ZNF697, ZNF699, ZNF7, ZNF70, ZNF700, ZNF701, ZNF702P, ZNF703, ZNF704, ZNF705A, ZNF706,
ZNF708, ZNF709, ZNF71, ZNF710, ZNF710-AS1, ZNF713, ZNF714, ZNF716, ZNF717, ZNF718, ZNF721, ZNF724, ZNF726, ZNF730, ZNF732, ZNF735, ZNF736, ZNF737, ZNF738, ZNF74, ZNF740, ZNF746, ZNF747, ZNF747-DT, ZNF749,
ZNF750, ZNF75A, ZNF75D, ZNF76, ZNF761, ZNF763, ZNF764, ZNF765, ZNF766, ZNF767P, ZNF768, ZNF77, ZNF770, ZNF771, ZNF772, ZNF773, ZNF774, ZNF775, ZNF775-AS1, ZNF776, ZNF777, ZNF778, ZNF778-DT, ZNF780A, ZNF780B,
ZNF781, ZNF782, ZNF783, ZNF784, ZNF785, ZNF786, ZNF787, ZNF789, ZNF79, ZNF790, ZNF790-AS1, ZNF791, ZNF792, ZNF793, ZNF793-AS1, ZNF799, ZNF8, ZNF8-DT, ZNF8-ERVK3-1, ZNF80, ZNF800, ZNF804A, ZNF804B, ZNF805, ZNF808,
ZNF81, ZNF813, ZNF814, ZNF816, ZNF816-ZNF321P, ZNF818P, ZNF821, ZNF823, ZNF826P, ZNF827, ZNF829, ZNF83, ZNF830, ZNF831, ZNF833P, ZNF835, ZNF836, ZNF837, ZNF839, ZNF84, ZNF84-DT, ZNF841, ZNF843, ZNF844, ZNF845,
ZNF85, ZNF850, ZNF850-DT, ZNF852, ZNF853, ZNF860, ZNF862, ZNF865, ZNF875, ZNF876P, ZNF878, ZNF879, ZNF880, ZNF888, ZNF890P, ZNF891, ZNF892, ZNF91, ZNF92, ZNF93, ZNF969P, ZNF99, ZNFX1, ZNG1A, ZNG1B,
ZNG1E, ZNHIT1, ZNHIT2, ZNHIT3, ZNHIT6, ZNNT1, ZNRD2, ZNRF1, ZNRF2, ZNRF3, ZNRF3-AS1, ZP1, ZP2, ZP3, ZP4, ZPBP, ZPBP2, ZPLD1, ZPLD2P, ZPR1, ZRANB1, ZRANB2, ZRANB2-DT, ZRANB3, ZRSR2,
ZRSR2P1, ZSCAN10, ZSCAN12, ZSCAN16, ZSCAN16-AS1, ZSCAN18, ZSCAN2, ZSCAN20, ZSCAN21, ZSCAN22, ZSCAN23, ZSCAN25, ZSCAN26, ZSCAN29, ZSCAN30, ZSCAN31, ZSCAN32, ZSCAN4, ZSCAN5A, ZSCAN5A-AS1, ZSCAN5B, ZSCAN9, ZSWIM1, ZSWIM2, ZSWIM3,
ZSWIM4, ZSWIM5, ZSWIM6, ZSWIM7, ZSWIM8, ZSWIM8-AS1, ZSWIM9, ZUP1, ZW10, ZWILCH, ZWINT, ZXDA, ZXDB, ZXDC, ZYG11A, ZYG11B, ZYX, ZZEF1, ZZZ3
